Organism: Homo sapiens
Source: Enrichr library BioPlex 2017
Set type: proteins that physically interact with the named protein or belong to its complex
Resource: http://bioplex.hms.harvard.edu/

Genes (14):
BOP1 FTSJ3 JPH1 KLHDC3 LENG8 LOC81691 MCMBP NCAPH2 NOC3L PES1 RPL3 RPL7L1 WDR12 ZNG1C

Gene list: WDR55
